GNG3
Homo sapiens, Enrichr library BioPlex 2017

Set type: proteins that physically interact with the named protein or belong to its complex
Resource: http://bioplex.hms.harvard.edu/

Genes (12):
- FLNC (filamin C)
- GNA11 (G protein subunit alpha 11)
- GNA13 (G protein subunit alpha 13)
- GNAI1 (G protein subunit alpha i1)
- GNAI2 (G protein subunit alpha i2)
- GNAO1 (G protein subunit alpha o1)
- GNAQ (G protein subunit alpha q)
- GNAT2 (G protein subunit alpha transducin 2)
- GNAZ (G protein subunit alpha z)
- GNB1 (G protein subunit beta 1)
- GNB4 (G protein subunit beta 4)
- PDCL (phosducin like)
